Phenotype: antennal glomerulus VA3
Species: Drosophila melanogaster
Database: FlyBase phenotype annotations (phenotypic class, or the anatomical structure affected)

Genes whose perturbation gives this phenotype (1):
- acj6 (abnormal chemosensory jump 6): acj6<6> (somatic clone) PMID:12553905
